# familial isolated trichomegaly

Organism: Rattus norvegicus
Source: Alliance of Genome Resources disease annotations
Evidence codes: IEA electronic annotation

An eyelid disease characterized by prolonged anagen phase of the eyelash hairs resulting in extremely long eyelashes that has material basis in homozygous or compound heterozygous mutation in the FGF5 gene on chromosome 4q21.21.

Associated genes (1):
- Fgf5 (fibroblast growth factor 5): implicated via orthology, IEA based on FGF5 (Hsa)

Identifier: DOID:0111566
Synonyms: FGF5-RELATED CONDITION; long eyelashes; TCMGLY; trichomegaly
Parent terms: is a autosomal recessive disease; is a hair disease; is a eyelid disease
